Er membrane protein complexes (EMPC)
Drosophila melanogaster, FlyBase gene groups

Identifier: FBgg0001811
Parent terms: subgroup of Protein translocases (PTMI)
Child terms with annotated genes: Er membrane protein complex emc2a variant (EMC) (9); Er membrane protein complex emc2b variant (EMC2B) (9)

Er membrane protein complex emc2a variant (EMC) (9):
- EMC4 (ER membrane protein complex subunit 4)
- EMC6 (ER membrane protein complex subunit 6)
- EMC1 (ER membrane protein complex subunit 1)
- EMC2A (ER membrane protein complex subunit 2A)
- EMC3 (ER membrane protein complex subunit 3)
- EMC10 (ER membrane protein complex subunit 10)
- EMC8-9 (ER membrane protein complex subunit 8/9)
- EMC5 (ER membrane protein complex subunit 5)
- EMC7 (ER membrane protein complex subunit 7)

Er membrane protein complex emc2b variant (EMC2B) (9):
- EMC1 (ER membrane protein complex subunit 1)
- EMC6 (ER membrane protein complex subunit 6)
- EMC8-9 (ER membrane protein complex subunit 8/9)
- EMC5 (ER membrane protein complex subunit 5)
- EMC2B (ER membrane protein complex subunit 2B)
- EMC4 (ER membrane protein complex subunit 4)
- EMC10 (ER membrane protein complex subunit 10)
- EMC7 (ER membrane protein complex subunit 7)
- EMC3 (ER membrane protein complex subunit 3)
